Organism: Rattus norvegicus
Source: miEAA, miRWalk Pathways mature

microRNAs (4):
rno-miR-494-3p, rno-miR-132-3p, rno-miR-384-5p, rno-miR-21-5p

microRNA set: P00030 Hypoxia response via HIF activation
